Set: Proximal Ciliated CL0000064
Species: Homo sapiens
Database: Enrichr library Azimuth Cell Types 2021
Set type: marker genes of a cell type
Resource: https://azimuth.hubmapconsortium.org/

Genes (10):
- AKAP14 (A-kinase anchoring protein 14)
- ATP6AP1-DT (ATP6AP1 divergent transcript)
- CALML4 (calmodulin like 4)
- CD24 (CD24 molecule)
- CFAP141 (cilia and flagella associated protein 141)
- HCG14 (HLA complex group 14)
- LINC01571 (long independently transcribed non-coding RNA 1571)
- MRPL41 (mitochondrial ribosomal protein L41)
- TP53AIP1 (tumor protein p53 regulated apoptosis inducing protein 1)
- UCP2 (uncoupling protein 2)
